# regulation of release of sequestered calcium ion into cytosol by sarcoplasmic reticulum

Organism: Mus musculus
Source: miEAA, miRPathDB GO Biological process mature

microRNAs (1):
- mmu-miR-211-5p
